# Esophagus - Mucosa Male 70-79

Organism: Homo sapiens
Source: Enrichr library GTEx Tissues V8 2023
Set type: genes expressed above or below average in a tissue or tissue sample
Resource: https://gtexportal.org/home/

Up-regulated or higher (100):
ARK2N, BARX2, BICDL2, C1orf116, C6orf132, CALML3, CAPN1, CIMAP2, CLIC3, CNFN, CRABP2, CRCT1, CRNN, CSTA, CSTB, CYSRT1, DSG3, DTX2, ECM1, EMP1, ENDOU, EPHA1, EPHA2, EPS8L1, EPS8L2,
ESPL1, EVPL, EVPLL, FABP5, FOXI2, FUT3, FUT6, GIPC1, GJB2, GJB6, GNA15, GPR157, GPR78, GRPEL2, IGFL1, IL1RN, KRT13, KRT6C, KRT78, LAD1, LYPD2, MAL, MALL, MROH6, MUC21,
N4BP3, NCCRP1, NECTIN1, NMU, OTOP3, PADI1, PAX9, PITX1, PKP3, PLD2, PLEKHM1, PPL, PRSS27, PTK6, RAET1E, RAET1L, RAP2B, RBBP8NL, RHCG, RHOD, RHOV, RIPK4, RNF222, RNF223, S100A14,
S100A16, S100A2, SACK1A, SACK1H, SERPINB13, SH3GL1, SIM2, SMAGP, SOX15, SPRR3, TGM1, TGM3, TMEM184A, TMEM40, TMEM79, TMPRSS11B, TP53I3, TTC22, TTC9, TTLL12, UPK1A, USH1G, VSIG10L, ZNF185, ZNRF1
